Set: Abnormal Uterus Morphology MP:0001120
Species: Mus musculus
Database: Enrichr library MGI Mammalian Phenotype Level 4 2024
Set type: genes associated with a phenotype
Resource: http://www.informatics.jax.org/

Genes (205):
Aadac, Abca1, Ace2, Acvr1b, Adgb, Adnp2, Afdn, Agpat2, Ahr, Antkmt, Antxr2, Anxa1, Apom, Ash1l, Atm, Atp1a1, Bambi, Bpifb1, Btbd17, Btbd7, Btg1, C2cd3, Cabcoco1, Cacna2d2, Calb1,
Camkv, Cand1, Canx, Ccbe1, Cct5, Cd44, Cd5, Cdh5, Cdkn1b, Cenpb, Chd7, Chmp2b, Chst2, Chst8, Chuk, Cldn18, Clec4a2, Clic6, Cnot3, Coa5, Cobll1, Col1a1, Colec10, Cops7a, Cpt1c,
Crlf2, Csf2, Cst6, Ctsk, Cxcl12, Cxcl17, Dip2c, Dlg1, Dnah6, Dnase1, Drgx, Dtnbp1, Dusp16, Efemp1, Emx1, Errfi1, Esr1, Erf, Evc2, Fadd, Fam185a, Fat3, Fbxw20, Fcrla, Fgf20,
Fjx1, Flt3, Fsd2, Fshr, Fzd1, Gdap1, Gjb4, Gkn1, Gls2, Gna15, Gng13, Gnpda1, Gnptab, Gp1bb, Gpa33, Gpld1, H1f0, Hacd3, Hirip3, Hoxa4, Ifngr1, Igf2r, Il17ra, Il9, Kbtbd11,
Kif6, Kiss1r, Kpna1, Krt72, Lepr, Lhcgr, Lhfpl2, Lhx3, Lif, Lingo2, Loricrin, Man2b2, Map3k8, Marchf3, Mctp1, Mettl14, Mfng, Mgrn1, Mlc1, Mllt6, Myo6, Naa10, Naa25, Naa38, Nhlh2,
Niban1, Nme1-nme2, Nnmt, Nos2, Notum, Nphp1, Npr2, Nsmce1, Or1e1, Otol1, Padi4, Papolb, Parp1, Paxx, Pbld1, Pde11a, Pdk2, Pdxdc1, Pgr, Phb2, Phf19, Phka1, Phrf1, Phtf1, Plcb4,
Podxl2, Pole2, Prdm8, Prkce, Prss21, Prss33, Prss35, Pten, Ptp4a1, Ptpn14, Ptprs, Pygo2, Rasgrp3, Rbm22, Reln, Rfx6, Ror1, Rp9, Rras2, Rsad1, Sall3, Satb2, Sgtb, Six1, Skida1,
Slc17a8, Slc29a3, Slitrk2, Snx22, Sox4, Sparcl1, Sra1, SSPOP, Star, Sugp1, Sybu, Syngr1, Tdo2, Tdrp, Tedc1, Tfap4, Tlr4, Tmem160, Tulp4, Ufsp2, Ulk3, VNN3P, Vwa2, Wdr11, Wnt11,
Wnt7a, Zbtb48, Zc2hc1c, ZNF226, ZNF644
